Organism: Drosophila melanogaster
Source: Alliance of Genome Resources disease annotations
Evidence codes: IEA electronic annotation

Associated genes (1):
- baf (barrier to autointegration factor): implicated, CEA (baf<gfpA13T>) PMID:36842139 | implicated via orthology, IEA based on BANF1 (Hsa), baf-1 (Cel)

Disease: Nestor-Guillermo progeria syndrome
A progeroid syndrome that is characterized by lipoatrophy, osteoporosis, and very severe osteolysis. Patients have no cardiovascular impairment, diabetes mellitus, or hypertriglyceridemia, but suffer profound skeletal abnormalities that affect their quality of life and that has material basis in homozygous mutation in the BANF1 gene on chromosome 11q13. Onset is after 2 years of age.
Identifier: DOID:0081334
Synonyms: NGPS; PROGERIA SYNDROME, CHILDHOOD-ONSET, WITH OSTEOLYSIS; PSCOO
Parent terms: is a autosomal recessive disease; is a progeroid syndrome; is a Progeria Syndrome, Childhood-Onset; is a Osteolysis
